Organism: Caenorhabditis elegans
Source: Gene Ontology annotations
Aspect: molecular function
Evidence codes: IEA electronic annotation

Genes annotated directly: enables, IEA (10):
- C26B9.5 (Serine protease K12H4.7)
- F19C7.2 (Serine protease K12H4.7)
- F19C7.4 (Serine protease K12H4.7)
- F56F10.1 (Putative serine protease F56F10.1)
- K12H4.7 (Putative serine protease K12H4.7)
- pcp-1 (Putative serine protease pcp-1)
- pcp-2 (Peptidase S28)
- pcp-3 (Peptidase S28)
- pcp-4 (Prolyl Carboxy Peptidase like)
- pcp-5 (Prolyl carboxy peptidase like protein 5)

Further genes annotated to more specific terms (11):
ctsa-1.1, ctsa-1.2, ctsa-2, ctsa-3.1, ctsa-3.2, ctsa-4.1, ctsa-4.2, dpf-3, tpp-2, Y16B4A.2, Y32F6A.5

GO term: serine-type exopeptidase activity
Catalysis of the hydrolysis of a peptide bond not more than three residues from the N- or C-terminus of a polypeptide chain by a catalytic mechanism that involves a catalytic triad consisting of a serine nucleophile that is activated by a proton relay involving an acidic residue (e.g. aspartate or glutamate) and a basic residue (usually histidine).
Identifier: GO:0070008
Parent terms: is a serine-type peptidase activity; is a exopeptidase activity
Child terms with annotated genes: serine-type carboxypeptidase activity (9); tripeptidyl-peptidase activity (2)
